GO term: skeletal muscle hypertrophy
Species: Rattus norvegicus
Database: Gene Ontology annotations
Description: The enlargement or overgrowth of all or part of an organ due to an increase in size (not length) of individual muscle fibers without cell division. In the case of skeletal muscle cells this happens due to the additional synthesis of sarcomeric proteins and assembly of myofibrils.
Identifier: GO:0014734
Parent terms: is a striated muscle hypertrophy; is a skeletal muscle adaptation
Aspect: biological process
Evidence codes: IMP mutant phenotype; ISO sequence orthology; ISS sequence or structural similarity

Genes annotated directly (2):
- Ar (androgen receptor): involved in, IMP PMID:7957162
- Myoc (myocilin): involved in, ISS; ISO
